# MP:0002376 abnormal dendritic cell physiology

Organism: Mus musculus
Source: Enrichr library MGI Mammalian Phenotype 2017
Set type: genes associated with a phenotype

Genes (93):
Ada Adam17 Adora2b Apoe Azi2 Batf3 Bcl10 Capg CCL13 Ccr6 Ccr7 Cd200r1 Cd274 Cd40 Cgas Chi3l1 Ciita Cln3 Cmklr1 Ctse Cx3cr1 Dock8 Eif2ak4 F11r Flt3
Foxp3 Fscn1 Gadd45b Gpnmb Havcr1 HLA-DQB1 Hsp90aa1 Ido1 Ifnar1 Ifng Igha Il12b Il15 Il21r Il2rg Jak3 Lgals3 Lpar2 Lyn Malt1 Map3k14 Map4k1 Marco Mir155 Mmp14
Mmp9 Mycl Myd88 Nfkb1 Nlrp10 Nlrp3 Nrp1 Oxsr1 Pdcd1lg2 Pla2g2d Plcg2 Plxna1 Ptpn22 Ptx3 Rassf5 Rel Rigi Rras2 Runx3 Rxra Samsn1 Scarf1 Sell Sigirr Slc7a11
St6gal1 Stk4 Tank Ticam1 Tirap Tlr2 Tlr3 Tlr5 Tlr7 Tlr9 Traf4 Traf6 Trpm4 Tyrobp Vamp8 Was Xcr1 Zbtb46
